Organism: Mus musculus
Source: Mouse Genome Informatics, Mammalian Phenotype annotations of single-gene genotypes

Genes whose perturbation gives this phenotype (4):
- Phkb (phosphorylase kinase beta): Phkb<em1(IMPC)J>/Phkb<+> PMID:36077341
- Cav1 (caveolin 1, caveolae protein): Cav1<tm1Mls>/Cav1<tm1Mls> PMID:22326219
- Csf2 (colony stimulating factor 2 (granulocyte-macrophage)): Csf2<tm1Mlg>/Csf2<tm1Mlg> PMID:18765677
- Cpt1c (carnitine palmitoyltransferase 1c): Cpt1c<tm1Dhwu>/Cpt1c<tm1Dhwu> PMID:19224198

Phenotype: enhanced gluconeogenesis
increase in the rate of formation of glucose from noncarbohydrate precursors, such as pyruvate, amino acids and glycerol
Identifier: MP:0030974
Synonyms: elevated gluconeogenesis; increased gluconeogenesis; increased glucose biosynthesis
Parent terms: is a abnormal gluconeogenesis
